Transcription factor: TWIST1 (twist family bHLH transcription factor 1)
Organism: Homo sapiens
Source: TFLink, small- and large-scale evidence (part 1 of 3)

Targets (7761):
KY, PPM1H, ANKRA2, CILP, BROX, KMT2C, CEP126, ADIRF, BACH2, ARL2, GFOD1, RPL39, PKP3, ASPN, OSBPL7, GCK, MICAL3, OTUD1, PRKD3, RSAD1, ASF1A, UBXN2A, NRGN, ATP8A1, TIMM21,
PKN2, AARS2, CCDC124, C14orf132, METTL21A, DCUN1D4, CCDC142, DNAL4, PDZD7, PAX4, MSI2, TOB2, SLC27A1, PM20D2, MCAT, ARAP2, TRIM67, CLCF1, FKBP9, SH3TC1, LTK, MAP3K12, ABCC4, C1orf21, KCNAB2,
PFKM, EIF2B1, RP2, SYP, STYX, FASTKD3, EXOC3L4, SGK1, DNASE2, DNAJC1, NRSN2, ATF5, EIF3G, WDR6, ZNF799, PCDHA8, PAIP2B, SCAF4, SERTAD2, DNMT1, MTERF3, MIDEAS, KDM6B, NDUFA7, ZFPM1,
ARHGEF28, SNRNP70, ANKMY1, CHCHD3, VPS26A, TMEM69, AKAP10, GANAB, UBXN2B, SYPL1, FAM78B, DHODH, ZZEF1, KIF27, CASKIN2, PEAK1, H2AC6, NFIL3, ORC2, ARID4A, POLR2I, TMEM101, AKIRIN1, GABPB1, PACSIN3,
CDK19, RPRD2, DRC4, EXOSC6, ADGRE3, PARD6B, BTBD19, SLC7A7, ANKLE1, MTFR2, HSF2BP, EHHADH, OLFM2, RBM18, MRPL28, PRPSAP1, BNIP3, MISP3, RUNDC3A, FLVCR1, COL3A1, HLTF, ARHGAP24, PSCA, PTCD3,
TACR1, CASK, NAV3, GAB1, AFG2A, NUDT16L1, FAM110D, ETV4, SMC3, HGSNAT, LMNB2, GLT8D2, TCEA1, RNF121, HMCES, SH2D6, RNF149, RUFY4, EPRS1, PID1, FIGN, NPB, SBNO1, MAP3K6, WT1,
CXorf58, IRF9, FAM171B, MCCC1, FBXW4, NUDT19, DIDO1, HAVCR2, ZC3H12C, NPPA, MTCH1, BIK, RWDD2B, DCP1B, TAMALIN, CITED2, SH3D19, MAF1, SPRYD4, C2orf92, RAB39A, STK32A, SLC2A8, DAPK3, FCGRT,
CAVIN2, ESR1, SH2D4A, COA1, INHA, TRIP10, ALDOC, MOB3C, IFNAR2, SRXN1, KYAT3, SMG5, GEMIN7, FAM167A, CDCA7L, CFAP184, MCL1, ARHGAP45, SLITRK5, DCN, ATOH8, PPIL3, CKAP2, GZF1, SLC71A2,
ANPEP, NCOA1, LSM12, GSTO2, STK40, CUL1, FBLN1, JAZF1, ZNF462, RPL23, ECH1, LRRC24, XPC, CC2D1B, MT-CO2, RPS6KA6, DKK1, SLC25A35, ZBTB1, REEP3, DGKA, OSMR, HEMK2, DUSP10, ACER2,
CD63, APC2, LRP2BP, MAN1B1, BMP2K, DMGDH, SYNPO, EFNA4, KIAA0513, DPY19L4, TMBIM6, HDLBP, KRABD5, CEP131, MDM2, NUSAP1, LRRC46, CRIPAK, SRRM3, TLK2, STAM, GALK2, NUDT15, SS18L1, SNAP25,
URGCP, AHCY, CCDC40, ASIC1, PRKAR2B, GGPS1, PLD1, HOXC6, GFPT2, C2CD2, PI15, EIF4ENIF1, FARP2, GTPBP1, G3BP2, UNC93B1, ITGA5, CRLS1, IL5, CASZ1, GOLGA2, EFHC1, TMEM239, CALB2, TRPC4AP,
PI4K2B, ADNP2, PLTP, CDKN2D, C2orf15, UBTF, RBM43, SPOUT1, LRRC23, CHRNA2, ALPK1, SMG6, TMEM131L, ABHD15, FAIM, PHLDA3, TSPAN4, SECISBP2L, DENND1A, IRF1, SEMA3A, AP1S2, AOAH, NYAP1, TDRD7,
ZNF609, RIOK1, SDK1, TMT1A, RET, IQGAP3, ZNF77, ERLEC1, TIMM10B, MMEL1, NUMBL, FBXL12, KLHL26, SMTNL2, UBE2J1, RCCD1, PHRF1, RAB3C, XXYLT1, TECPR2, GDF5, VXN, MAB21L3, PHF7, APLNR,
SLC16A6, EXOC6B, TFDP1, ZNF69, HEATR1, STAT4, CLSPN, MCFD2, PGM2, TNFAIP2, PARL, CCDC3, UMPS, ROCK1, ZDHHC9, POT1, TBR1, THOP1, COA4, MAP3K2, FOXP4, ZNF594, LYNX1, EPN1, CAPN7,
KPNA3, PES1, DHRS13, DMRTA2, ABCD2, C3orf86P, GPR162, DUSP23, RNF11, TMEM229A, CCDC6, PTGES3L, APTX, GALNT4, RTL5, PCYOX1, CELSR2, SHISA5, SYNCRIP, SGMS1, LCA5L, GLA, CHPT1, PRKAB1, CCDC34,
DNAJC21, ORMDL3, ANGPTL4, GADD45A, BPHL, NBEAL2, ZNF146, CRY2, METTL26, DHPS, CACNG5, ZSCAN16, EGR1, WDFY2, ARFGEF2, EMSY, CELSR3, KIF26B, ATP6V1B2, INTS14, ETFB, MICU1, GRIFIN, AKR1D1, APC,
MAML2, DEF8, SRSF11, CD2AP, GYS1, GMPPA, FRMD5, VIPAS39, TTC28, CCDC82, PIK3AP1, DPCD, PPP1R3B, TRAPPC9, PMVK, TTC21B, ACAN, PKIA, STKLD1, SMCHD1, N4BP2, PRUNE2, SNAP29, ILKAP, GNAQ,
PAICS, HSF4, TBC1D22B, MICU3, CA9, MAP7, MIF4GD, CHRNB4, THAP1, NAA15, ATM, ATG3, NR1D2, RNF214, GBA2, C5AR1, ANKRD16, MOB4, CADPS, ATP5F1D, PIGY, FRAT2, VPS28, HMGA2, MAP6D1,
PGAM5, DCAF4, LPCAT2, DGKG, CYP20A1, EXTL3, ADGRB2, JMJD1C, CHN1, SYT9, CREB3L1, ALG12, HAND1, PTGER4, ORAI1, CTDSPL2, WDR38, NEDD1, NUDT9, DECR2, RMND1, TEF, PPP2R1A, TAF12, HSD11B2,
ESF1, NUP133, MARCHF11, CACNA1D, NCOA3, CEP63, EIF2AK2, MIR1915HG, DERPC, HDAC4, FASTKD2, NEK5, HECW1, FYTTD1, ARHGEF37, FAM228B, EVL, DISC1, YJEFN3, MCMBP, EXOC4, GAPDH, ALG3, ANKRD54, TTPAL,
NOL9, SLC2A6, CDC42EP5, GBA1, GSDMC, LOC402624, JOSD1, TIMM10, HPDL, LSM10, ZNF589, GNL3L, ZNRF3, EFCAB10, ERCC2, TSPO, IGIP, NOD1, ZBTB10, ETF1, HADHB, NAA38, ATP8B2, ADAMTS3, MPP7,
WIPF1, TRAJ27, CRELD2, KCTD20, ANAPC2, LVRN, MTERF2, SIRT2, MAB21L1, TBCE, MBOAT2, BCKDHA, KCNJ12, CIBAR1, SYCE2, WDR31, SLC5A7, LRIF1, MUC4, TMEM126B, LRATD1, CDK12, FAM53C, ITGA11, SEPSECS,
IFT54, TENT5D, ETAA1, RAP1GDS1, HAUS7, ARL6IP6, THRAP3, DRC8, F2RL3, GPC1, TMEM141, PLEKHA3, S100A2, SQSTM1, JUNB, MXI1, TMEM129, SNAP23, OSGIN2, MTARC1, LZTFL1, F11R, NFATC2, RASSF8, STK3,
DEPDC7, RRS1, MCM10, SLC12A5, ADCK2, SPINK4, FOXRED2, EP400, ACVRL1, TIGD4, TKFC, YTHDC2, HINT2, SBF1, PIGN, CPSF6, PLXDC1, TZMP1, AK7, SEPTIN3, FRZB, PFDN1, ZNF768, CHRM1, ST6GALNAC5,
HRK, POLR1C, TRMT13, HMBS, NR2C2, TNNI3K, CTNND1, DLGAP4, FAM222A, LRRC74B, SLC5A11, LIN9, AK9, NPY2R, ATP10D, TOB1, RNASE4, COX15, ISL1, SIL1, PRMT2IP, UBE2M, CLTB, WNT2B, NAB2,
UPP2, NDRG2, BCL2L13, RAD51C, PRDX2, BMP7, FBXL5, CSNK1A1, KLRK1, NIPAL3, NABP2, RPL4, CSF1R, PRIM2, UGGT2, STAG1, DIS3L2, RAMP1, BRD2, AHR, JRKL, CHST15, PMP22, SPTSSB, NADK2,
DNAJB11, MYD88, ZBTB38, PCM1, CAV1, AXL, SPOP, NPAT, FSTL3, GNAS, PEG10, KLF6, FBXO43, NINL, GPR87, DNAJB4, POLR2M, REL, PIGH, PCSK7, LZTS2, TRAJ52, ABCB6, EPAS1, NACA,
ZFP36L1, ELMOD2, GLP2R, MTNAP1, EXO5, LRRC37A3, ZNF524, FAM110B, PIMREG, RAB3GAP2, PLCG2, RHOB, MORN3, COBLL1, PYCR1, CPSF4, ZC3H10, H2AC11, PSAT1, SEMA3F, PUM2, SCAPER, NETO2, ZSCAN18, SYT7,
UNC80, ICE2, SLC18A1, RPL36AL, TMEM186, SMAD4, MPHOSPH10, EIF2AK4, ZNF189, YTHDF2, BECN1, STOX2, MED13, NOXA1, MPV17L2, ZC3HAV1L, ZNF425, NISCH, EPS8L1, DIS3L, ADARB1, EEIG1, RBM34, POLR3H, PPP1R3C,
TNS1, FZD5, TBC1D12, MFSD2A, PANK1, NPC1, DCAKD, TPD52L2, UBALD1, TSHZ1, PPP6R3, MYLIP, LARP7, NFKBID, ITPR1, GNE, PPP1R2, SPTB, USP4, RAB22A, ZNF483, PRR34, ICAM1, MAP9, CCNG1,
MUS81, TNIP2, ABCA9, AHNAK2, COL8A1, POLG2, CFAP54, KIAA0040, STRN3, MBNL2, ZNF696, ELAC1, RALA, LGALS8, ITGB4, SEMA6C, WDR74, KLHL29, EDF1, YTHDF3, PRKAA1, TCHP, TRIM35, ATP5MF-PTCD1, TARS3,
ZNF274, WDR11, WDR26, SKIDA1, TMEM42, CORO7, ARL4A, ZBTB39, SMPD2, IFT122, C18orf32, TBC1D4, TSTD1, PIP4P2, TOMM40, TEX19, SETD3, NFYA, HTT, SND1, TMEM205, ARFGAP3, ANTXR2, S1PR3, ATE1,
SPAG7, NSD2, FKBP5, GRM2, BRCC3, PITHD1, IFFO2, ANGPTL2, DPP3, NYAP2, NOCT, CCR3, HDAC10, LEFTY1, SRM, PLEKHA7, DYRK3, CHSY3, PPP2R5B, ANXA7, ZNF18, MFAP4, TNK2, MGP, CRACD,
RNF146, TMEM134, AMOTL1, PTPRA, ZNF141, MSANTD4, SLC16A7, SLC39A3, RPAP1, LUC7L3, EPHA3, ZNRF1, SEC14L1, PCBD2, SSR1, KCNH8, RITA1, UBR7, PLK3, FGFR1, ERGIC1, COMMD4, TP53INP2, ARC, RFXAP,
TNRC6C, LTBP1, AQP5, SFXN2, THAP12, GNB5, GLI2, MRPL4, PDCD6, MAEA, ABCC10, HSPH1, ACVR1B, MEIS2, BHLHE40, SLC31A2, CCDC85C, TRAJ22, RMDN2, PKP2, INSYN1, HOGA1, ZNF503, MC4R, EFCAB11,
SUMO2, BCOR, PAK2, SPG11, CLU, EBF2, WNT1, TTC9C, MYO7A, P2RY12, TJAP1, CAMSAP1, H1-0, USP14, SMARCA5, OTUD4, RGS4, RNF144A, PCBP1, RPS6KA2, PPIL1, FBF1, UBTD1, HNRNPD, NPW,
CDC42, NDUFA11, APBA3, BAP1, HOOK2, RHOC, ZBTB2, DAZAP1, DYNC1H1, COPS7A, NHERF1, BTBD1, GPR146, TXN, ACTL10, GBGT1, NELFCD, C2CD3, MPP1, CEP295, ABCF1, CFAP20, MLYCD, DRC1, SLC12A9,
MFN2, C22orf39, SCAMP2, MTFP1, ALG11, SPRED1, HSD17B14, EGLN3, ZNF398, MFSD6, ALCAM, NNT, RIC8B, SPPL2B, SCN7A, MYORG, ACSF2, HMGCLL1, DBX1, PHF20, PALMD, PVALEF, KIF18A, NID2, ANKRD34A,
C11orf24, ZDHHC24, FBXL8, YEATS2, LEO1, CCNT1, PDF, ZNG1E, RRP1B, HDAC7, FMO5, PRELID3B, CD58, HSCB, DROSHA, RPL13, NSG2, BCHE, SLC9A2, ZNF766, SLC16A1, INTS9, LIG4, RAB9A, ITSN1,
DUSP14, RBM25, NSMCE1, PMAIP1, ZDHHC13, NCBP3, USF1, PSMG4, TRIM69, NDUFB10, LIN52, PRR3, SRPK3, CBX7, HOXB2, ACHE, TMEM106B, ANKMY2, RBM45, LRIG1, SLC35C1, ZKSCAN7, TRMT1L, CHD3, TSPAN17,
TRAPPC10, SGSM1, CTSK, GCC2, SUB1, EBF1, SPACDR, LIMA1, CRPPA, CLEC16A, JARID2, ZNF354A, UBIAD1, LAX1, UBL4A, SLC5A3, SNRPE, CENPU, NEK7, CAND2, UNC13A, CAMTA2, SELENON, SIX1, WTAP,
ZNF165, CREG2, POGK, C8orf76, SORBS3, UNC45A, MPZL3, CHMP2B, HOXA13, PIP4P1, DNAI4, SLCO3A1, MAP1A, TARBP2, NHLRC3, GEN1, MKNK1, NSFL1C, CHD2, MRTFB, ACSM3, RPS6, LRRC58, PXYLP1, RPS3A,
STAU1, LRR1, TNFRSF10B, CLNS1A, PISD, CHIC2, CARD10, CYREN, PTPRD, KALRN, UTP6, CEP78, ARL15, SKIL, MAP1B, MTHFD2, ZNF781, SVOPL, PITPNM1, GATA2, ENKD1, ATP5PB, TBKBP1, TP53, SLC22A7,
CYP1B1, ZRANB3, RAB33A, LAD1, FAM131A, ANKEF1, LSM7, PKDCC, PGM1, METTL16, TIMP1, HS2ST1, AKAP9, NLE1, MCM5, POU2F1, FADS3, ZFP1, PCID2, SENP7, CD68, AFF4, AEBP2, LACTB, NKTR,
PIM3, SPRING, PLAT, FBXL3, PTPRE, ZBTB47, PLP2, CX3CL1, PLA2G4C, CPEB4, BOC, MAP1LC3B, ZNF805, NHSL1, ARSG, OPRL1, BCL2L11, SH2D5, ZNF786, SH3PXD2A, LAMA5, ATP13A1, TBC1D22A, DDX50, MAPK1,
H3-3A, GAS1, NPHP4, C10orf105, GNG5, SSPOP, FABP6, MC1R, VPS13A, TXLNG, WNT5B, C1orf74, TSSC4, CYB5R5, CHGB, PACC1, ZNF431, KCNK9, TEX2, ARL4C, SNX27, GSTZ1, PLPP7, PDGFD, SEC23B,
MCPH1, UBL5, TBCC, SF3B6, KATNIP, TANC1, GATB, CCL25, SCRN2, DLC1, SMNDC1, GVQW3, SLC8A2, MAFA, ADAMTSL1, CNGA1, SPEN, RIN3, DTNB, IDNK, ATP2B1, EXTL1, PIP5KL1, LRCH3, PSD,
MAPKAPK5, TLCD1, SLC33A1, BLVRB, MAP2K6, LRRC1, PRIMPOL, TRIM7, VAMP8, CCDC85A, STARD6, SH3BP1, NOL7, ALDH3A1, CEP350, UBN2, SMYD5, BHLHA15, CNNM4, ZSCAN29, SELENOW, ACLY, CSGALNACT2, COMMD3-BMI1, MAP2K1,
TEX38, KDM1B, MT-CO3, CARD19, TP73, DCAF8, IDI1, ZNF227, HBEGF, ARF3, TMEM208, ID2, ACOX3, SRP9, RBM38, IPO13, COMMD2, PGS1, SPDYE3, ALMS1, AP3S1, NRG2, KIAA0586, CBLL1, SOD2,
TAF10, METTL23, NOXO1, ZNF592, ARHGEF2, SOWAHC, NAA80, RAP2B, HSPA8, SMARCA4, HCN2, ATP5F1A, TSKU, TMEM45A, KCTD5, EXOSC5, ELOB, PPOX, TELO2, DISP2, APOC2, NDUFA12, COL16A1, ACSS2, ARMH4,
NDST3, E2F5, TRIM47, KLHDC2, ADGRB3, TCAIM, TCAF1, AKIRIN2, PLEKHH3, SLC22A8, TMEM38A, CCNK, CCM2, EDEM1, PHAF1, ANKRD37, ZRSR2, EMP1, MMP24OS, PYROXD2, MT-ND2, SOCS5, ELAVL2, AQP3, RASA2,
NFE2L3, LIMCH1, GPA33, PRRC2A, ZFPM2, MGAT4A, SLC71A1, CSRNP2, FERMT3, PLAUR, SKAP2, TMEM210, ELAPOR2, TLN2, MRPL54, NME2, SLC5A6, PPFIBP2, SOX12, SLC4A2, BCKDHB, CHEK2, PRICKLE2, NOL4L, ZC3H4,
ZNF488, SOX7, STK10, REEP2, SMC6, PTPN1, ESR2, RIOX1, POLR2L, DAGLB, GALNT14, IQSEC2, EDIL3, IQGAP1, EPC1, CHKB, GPR137C, MAP4, ADRM1, ATP5PD, NEMF, TBC1D31, MAN2C1, TRAJ32, USP22,
CCDC102A, DESI2, PPARGC1B, DES, FASTKD4, FAM221A, DNPH1, SLC25A37, TEAD3, BOLA3, CLIP2, HNRNPDL, SCN5A, MYCBP2, LETM1, SPATS1, ARHGEF3, PPA1, ZNF256, USP3, ZNF724, MKS1, EME2, MPHOSPH6, ULK4,
VMP1, GNPDA1, HEATR6, PAMR1, DDHD2, STK38, ISCA1, AKAP1, ABCA6, PPP1R3D, SNTB1, CERK, THSD4, EIF4EBP3, TIMM17B, PLD5, ANP32A, TRPV2, IQCE, SUV39H2, HACL1, RPF2, LRRIQ3, PDK1, POLG,
CHRM2, PABIR3, STX12, GART, STX1B, RB1CC1, UTP25, PARP3, POGLUT2, SAMD4A, ZNF286A, USP30, RPL3, ARHGEF18, ATXN7L2, EIF4A2, MECR, KLF16, NTF3, THBS1, QPCTL, C20orf141, AGPAT3, DALRD3, ONECUT2,
AMZ1, DEXI, SAMM50, HACD1, EXD2, IRGQ, B9D1, ALDOA, POLD3, CA13, MBD6, ZNF213, ABCC2, TOGARAM2, NIBAN2, RABGGTA, ZNF695, CHRNA5, DCAF13, DBP, ARF5, TRAF1, WWC2, EDEM3, TGFB3,
ZSCAN2, NUDT5, TLE4, PPIL4, DIS3, BICRAL, TRIP6, ARHGEF1, EXOC3, DBNL, DHX34, PBLD, PRRG3, ZHX1-C8orf76, TLE1, HS6ST3, FHAD1, ANKS3, HPS3, C18orf54, TUSC1, GPN3, BLCAP, RYBP, BCAR3,
DNM3, PDIA5, ANKRD11, NUBP1, FDX2, ZNF700, PRDM1, LMCD1, PPP1R16B, BRD9, FZR1, TNPO1, TUBG1, CEP55, CAMK2N1, C7orf25, TNFSF12, MPC1, SCAI, KIF26A, BAHCC1, ID1, ARRB2, DYNLT4, MNS1,
TOP3A, FAM53B, CBX4, DUSP28, DKC1, ATP5MC3, PMEL, RSBN1L, ZNF317, NSD3, ACAT1, FMN1, KHK, ZNF319, ZCCHC14, DNAAF1, CMTM7, COTL1, RNF208, RNF141, PPP6R1, TMEM9B, OST4, SLC6A6, HNRNPM,
TM9SF1, FAM222B, ENPP4, SYT8, BRSK2, FHL1, HGS, TRIP12, C19orf81, PGAM2, ZNF621, RPL24, MMUT, RPL22, SCN9A, RPLP1, NFIA, TMEM203, CCDC138, FOXP3, NIP7, FAM181B, DUSP6, NDRG1, METTL2A,
NRM, SOHLH1, FBRS, WFIKKN1, NMB, SPIN2A, DOLPP1, ZNF736, BCL2L1, FA2H, SYT12, CCBE1, DMXL2, EYA3, CREB3L2, SPSB2, KRT80, KDM4C, MOSPD2, HAS2, ZNF570, TBCD, TAF15, RCBTB2, PPP1R21,
VPS18, TWIST1, IARS1, VPS53, MAP7D1, SLC7A8, OLFM1, ZNF576, PQBP1, SNX8, HDGFL2, PER1, CERS2, ZMYND19, SH3GL1, HSPB9, RC3H1, NAMPT, DDB1, ERAL1, NUF2, CXXC1, PI4KA, TTC13, AQP2,
CCDC92, ENOX2, HECA, DCAF15, CERT1, THSD7A, PRXL2C, LASP1NB, ZNF706, RGS2, PPP1R11, SETDB2, ACOT7, LIG1, TRAJ2, TAFAZZIN, FSTL4, ABT1, ARL14EPL, ATP1A3, TK2, ARPC1A, ELOVL1, CPLANE1, HOMER1,
SLC39A11, TIMP2, MYO18A, MED21, CCDC180, EXOC1, ATL2, ESYT1, TBC1D24, ACAD9, NAP1L1, ZFYVE28, CHN2, PSMC6, CISD1, SKIC2, SNW1, WWTR1, XAF1, SLC18A3, KLHDC9, MCUR1, RBM12B, PPM1A, PLBD2,
AASDHPPT, ATP6V1D, INPP5B, SREBF1, CCDC184, SACK1E, TAS1R1, SNX4, SENP2, FPGT, CPSF1, ENTPD2, PRRC2B, LMOD1, DMAC2L, NDUFA6, PSPH, H2BC5, COLGALT1, MADCAM1, VPS72, VSNL1, MOV10, PSKH2, ZNF480,
ZNF34, HDAC6, MTMR9, MALSU1, ZCWPW1, ECI1, PCYOX1L, SLC1A5, TDRD10, RBM27, KAT6A, PFN1, PLEKHO2, VWA5A, ANO10, DMPK, CASP3, TMCO1, EPB41, LRRC43, ENOPH1, RSRC1, ECSIT, USO1, ICAM5,
SDHAF1, XPO5, PTPN18, NOX5, POLR2D, RPS11, IL6ST, SNUPN, PIN1, SLC30A1, SYT5, PRDM12, RIF1, CALM3, ZNF100, C19orf12, KCNC4, WIZ, PLCD4, LSS, NIT2, SATB2, ZBTB21, ACAP2, GALT,
KCTD11, CPNE3, DCLK2, CBX5, NPR3, CLEC19A, ISCU, FAM13A, TPST2, NR4A1, TIFA, MAD1L1, ILF2, DNAJC27, GRB2, SHOX2, RPIA, SLC17A7, GARNL3, FBXO2, KRTCAP3, SLC35F2, MICAL2, MTERF1, ZNF473,
PTRHD1, AARSD1, SBK3, UAP1L1, SURF2, AGTRAP, ZNG1A, ODC1, KCNN3, PTHLH, HELB, SRSF2, CRISPLD1, KIAA1958, INKA2, SLC25A15, ELMO1, FUZ, WDR90, SNRNP25, MTMR1, WDR55, CCDC163, CRMP1, NOC2L,
DKK3, PTPRG, ZFHX3, GALK1, ESRRA, MIA3, NAV2, STAU2, GTF2E1, GLRX3, SCMH1, AKR7A2, TAPBPL, TMUB2, CCER2, CCT3, SRRM5, HECTD3, DHFR2, ASXL2, DICER1, COG7, HJURP, CTDSPL, VAPA,
ODF2, PPP2R5A, POM121L2, RNF169, ENPP3, MRPS16, SLC18B1, PLXND1, TRAPPC1, DAND5, RRM2, SPTBN5, DNAH7, FCRL6, FBXL19, EML6, SYNJ2, ABLIM2, ASRGL1, ZNF358, HERC6, FBLN7, CACUL1, CIBAR2, STXBP1,
PRKAB2, CREB3L4, H2AC25, TSPAN5, NCAPG2, NPHP3, VMAC, STK4, UBE2F, HSD17B10, ASB4, MMADHC, LAMP5, AMACR, PLSCR3, NAPA, CCNB1, RICTOR, MNT, GTF2A1, U2AF2, TRADD, SNAPC4, BLOC1S5, GTF3C5,
STX7, ASAP2, SEC61B, TLR1, DHX35, TEP1, AANAT, WDR44, HACD3, RACGAP1, SSH2, ZNF740, SMARCB1, KCNK3, ITGA3, DBNDD1, RSL24D1, GNPAT, SLF2, ST7, NME5, SLC25A32, RPS26, NUP62, FSD2,
PPP1R15B, ANKRD13B, CPNE4, PELI3, CASTOR1, PFN3, ESRRG, SLTM, CNTRL, LEPR, PIAS1, POLR3K, DNAJB12, MRPS14, CTXN2, MINDY1, MRPL50, SSBP3, GLCCI1, SLC9A9, ZIC1, GNL1, LOXL1, EXTL2, TRPM8,
STK24, RAP1B, RNF150, TTK, CHST14, COL7A1, LCMT1, KLHDC1, RGS9, LRRC71, FAM161B, PLS3, PTGDR2, XRCC5, WFS1, CSNK1D, THOC5, SCAF1, MROH6, ITPKC, DBF4, CNRIP1, IRS2, OGFR, HPGD,
TRAPPC6A, CD276, DAP, PLD6, ZNF335, ZMIZ1, AGBL4, SLC10A3, FIBP, BIRC3, POLR1A, PLCD3, NIFK, METTL4, PIAS3, ELP6, MMP25, SRSF4, MVK, LYST, RBM48, RCAN1, SSTR5, CTU2, SHC3,
ZNF581, NENF, RPL10, CDK2AP1, CDK4, ADGRL3, PFKFB2, CCDC97, LUZP2, RAET1E, DHRS3, CDK5RAP3, MALT1, CDV3, COX18, YJU2B, FAM91A1, WDR25, ATF7, TRAK2, KIAA1671, LSM1, ITGB1, ITGA4, PHYHIP,
CMTM4, TDH, TMEM135, MYB, TERF1, NUB1, CIMIP2C, LIPA, TYW1, AKNAD1, RBIS, SVEP1, MAST2, PLGRKT, GTF2H3, SLC13A4, FHL2, SLC25A29, DAXX, GPHRA, ADAMTS2, MTREX, DHX57, ACACB, GCLM,
PIGU, PLA2G4A, TVP23B, NECTIN2, CHMP3, MEAF6, WSB2, SPSB3, PRR5, EHMT2, TRIM37, TUBA4A, COPZ2, CREB5, LENG8, RPGRIP1L, ITPRID2, TMUB1, C19orf47, FN3K, TCERG1, ISM2, FKBP10, DAB2, SYCP2L,
NEU1, TSC22D2, MAGI3, TMEM70, SEMA3D, WNT10A, STRADB, ODAD1, EPS15L1, MAP3K3, SCOC, SUGP2, NFIC, NDUFA5, PRPH, CRBN, LIPT2, GLB1L, RIPOR3, METTL2B, LASP1, IFITM2, BRICD5, UCKL1, PRKDC,
MID1IP1, APOE, FAM216A, ZNF709, ATIC, CAPN14, RAD51B, TRAJ47, TULP4, ARL2-SNX15, LGALS1, GUCY1A1, ADAMTS7, HADH, MYH9, ZNF787, RBM22, EHD1, NRARP, ACTL6A, SDCCAG8, MRPL3, NRG1, CDC45, RORA,
AHNAK, MRI1, TMEM11, CCNH, CRYL1, GPRC5B, PDE5A, ZNF443, ACTR1B, MXD3, BMP8A, TNFRSF21, SLBP, DUSP1, CACNB1, ITM2B, EID1, CIAO2A, SOX5, BLOC1S5-TXNDC5, RELA, ADCY7, SUCLG2, HCFC1R1, ERICH6,
KLHL7, FAM204A, UBE3C, CBX1, GOLPH3L, DMC1, ANK2, MAST1, H2AZ2, SPCS2, SH3KBP1, PHTF2, HSD17B7, RAMAC, TTC7A, ZNF33A, SOAT1, NMT2, REPIN1, RAPGEF1, PTRH2, SPATA1, UBE2D4, FHIP1A, GRK6,
LYPD6, CCDC18, PSMB5, SOS1, SMIM8, MTA3, BMI1, HPS6, DRAP1, PUS1, MYL11, POLD4, GNG3, LAPTM4B, GSTM2, KMT2A, ATPAF2, YBX1, ACADL, KCNQ5, PGBD4, SPPL2A, TBX22, SMCO2, IQCN,
ANO4, SLC60A1, H2AX, CPNE5, SUN2, LPCAT4, NAA30, AMD1, CFL2, TGFBRAP1, XRCC2, SYBU, EIF2D, TECR, LRRC27, EFNA3, PPM1N, ZNF286B, PAK1IP1, MACROD1, SPTBN4, CLCN3, OIP5, ZBTB7B, DNAJC19,
VPS37C, QRICH1, ZFYVE16, STAG2, DRD2, RAB9B, FGFR4, MOB3A, ARL8B, SESTD1, CPNE9, NDC80, EXD1, SLC2A14, ATXN10, CORO7-PAM16, GFRA3, SLC9A7, CFAP298-TCP10L, DGLUCY, RALGAPA1, NTRK2, RBM6, FRMD4B, TFAM,
DCAF5, SEMA7A, DSTN, KHDC4, SAPCD2, C5orf47, PRPF38B, TMEM243, ZDHHC5, SLC10A4, GALR2, FJX1, ACER3, STX2, SPNS2, TFIP11, SMARCA2, LYSMD2, TRAJ49, GRPR, GINS2, AGL, ARHGAP17, TMEM237, SLC38A9,
CBLN2, PIK3R1, GCDH, UBE2J2, TRPT1, NOP53, CAPN10, AMN1, AP4B1, ZNF48, EEF1E1, ADAMTS1, EIF3H, CRTC2, CDS1, SIPA1L1, BARD1, NEURL1, EGFR, RCSD1, TLR3, SSX2IP, CEP192, PRTFDC1, SRPX,
IMP4, PTOV1, DVL2, HSP90AB1, LRRC40, PADI2, RILPL2, TMEM256, TOP6BL, TMEM183A, WDSUB1, IQSEC1, RBM8A, ZNF235, STUB1, FMNL1, BSG, ZNF496, CNBD2, PTBP3, ZNF585B, CTSB, EPOR, EEF1B2, PSMA4,
RNF115, CFAP107, MEF2D, HEG1, IKBKG, RBP5, ZBTB41, DUSP3, VAPB, NOS3, BCL2L2, OTOS, TMEM68, YIF1B, CLSTN2, CHST11, SPHK2, ZNF410, CNOT7, PCNX2, HEATR4, TUFM, LATS2, TXNDC17, GSPT1,
ARNT, DDX47, KCNH4, ABCC3, TMEM65, FAM169A, LGR5, NQO2, KRT4, TSN, PRPF40A, TNRC18, S100A13, CTU1, ATPAF1, TMEM204, GRXCR2, OMD, EWSR1, ZNF417, SSBP2, PEBP4, WDR5B, IGF2R, GMEB2,
EID2, LARS1, SASS6, SLC35B2, MT2A, MLLT10, RGS10, PNPLA8, UCHL5, ZNF324B, IDH3A, UNC5B, ROBO3, INTS15, LRRC49, RPL18, PSEN1, PIGO, C20orf203, ASXL1, DPH6, CEP85, TUBB4A, DYNC2I2, MAD2L1BP,
TFAP4, UBR5, CAPRIN2, DENND4A, TBL2, EMILIN1, WSCD2, PPP1R37, LYL1, NFKBIB, PTPA, YKT6, PTGR3, LGMN, MRPL36, VPS13C, SMCR8, PPP2R3C, CATSPERE, SLC25A51, CENPL, SEC11C, ZNF630, GDF1, CNTN1,
PCGF3, SPAG16, APOLD1, TNFAIP3, CCDC47, SIRT1, SNX18, COMMD6, UGT1A5, GGA2, ADSL, EPHX2, TAF5, ARFGAP1, S100A1, NDC1, LMO4, DZIP1, METTL5, PAAF1, PRDX5, SFT2D2, BRSK1, INTS7, SLC27A4,
TBC1D10C, HNRNPF, GNMT, NVL, EPHA4, NEXN, ACOT11, MPHOSPH8, CARHSP1, RDX, CREB1, CARM1, PHF23, DYNLL1, MANBA, DISP1, MPDU1, NOP9, SLC25A20, DET1, PGM2L1, PCBD1, BRME1, MPLKIP, CDAN1,
EML3, PDE10A, BRD4, PBX3, PLCXD1, SBK1, PTEN, RPL28, RBM33, IRAK1BP1, ZWILCH, MARCKS, ADAM17, IGSF11, FAM182B, HESX1, ZNF79, TMED10, TIPE2, MROH1, ZNF774, NHERF2, ZNF436, COMMD7, SENP3,
SRSF1, CANX, TLL1, RND3, PWWP3A, TMED5, NIPSNAP1, CNNM3, PPP2R5E, TMEM14A, PDPK1, CYB5R1, SLC26A11, ANXA4, VIT, MAP2K4, AGT, UBA3, ZFAND4, MAPK3, RPRM, GAS2L1, KLF10, GPT, SLC2A12,
AKIP1, USP53, ZCCHC24, ZNF567, SEC61A2, UBC, NMT1, KLHL24, AGPS, EYS, MYL6B, EIF1AD, TXN2, ADGRV1, HCFC1, MGST3, NAA60, MMP2, ARL17A, KLHL22, NTNG2, LMO1, ZNF627, ZFAND3, PODNL1,
CNKSR2, TBC1D5, CLEC2D, INTU, B3GAT1, TRAJ50, MOSPD3, HOXB9, RERE, CGN, SLC24A1, HSPE1, DCUN1D5, INSIG1, MLKL, SLC4A8, MAFG, PTDSS2, SKIC3, CTXN1, CAPN5, H2BC26, IGHMBP2, SPTBN1, LY6K,
MBTPS1, TTLL3, DPYSL2, IGF1R, ELOVL7, SLC7A6, CDK11B, HPN, CCDC146, URB1, ARHGAP19, MRPL55, QTRT1, CNNM2, NEMP2, ABCA4, FLRT1, EIF3J, CXXC4, NFIB, R3HDM1, RPTOR, AURKB, CRELD1, PDXDC1,
TMEM184A, LIN7B, PSEN2, FUCA2, DEPTOR, TNFRSF11A, LIFR, CXorf65, NTRK1, HMGN2, PHKA1, RAC3, TXNRD1, KIF18B, LRRC3C, AMFR, FAM114A2, POC5, PBX1, GDF11, TFDP2, ERBB3, CCNL2, TPRA1, CCN1,
ARHGAP1, IGFN1, VPS35, YRDC, GPC6, SPECC1, TTLL13, ARAP1, CALHM5, SPIRE1, PCF11, TMEM106C, CMTM3, SMYD3, GGA1, PLEC, AHRR, ARHGEF38, MRPL45, TRAPPC2B, SWI5, TRPM4, PWWP2A, EFNB3, CA4,
MORN1, HMG20A, TMEM87B, LRIG3, TMEM256-PLSCR3, ANKRD50, MRPL14, GALNT18, CTHRC1, TUBA1A, STIMATE-MUSTN1, FBXL15, AMZ2, PLEKHG3, CRTC1, LOXL4, ELN, GPHN, ACTN1, ISG20, ZC2HC1A, VWA5B1, TOP1, ZNF138, PLEKHO1
